Myofibroblast, Intestine, Invasive adenocarcinoma
Mus musculus, CellMarker 2.0

Cell Ontology: CL:0000186
Papers: Tumor-initiating stem cell shapes its microenvironment into an immunosuppressive barrier and pro-tumorigenic niche. Cell reports 2021 (PMID 34496236)
Tissue: Intestine
Condition: Invasive adenocarcinoma

Marker genes (1):
- Acta2 (actin alpha 2, smooth muscle, aorta): experiment (PMID 34496236)
